GO term: spermatid nucleus differentiation
Species: Bos taurus
Database: Gene Ontology annotations
Description: The specialization of the spermatid nucleus during the development of a spermatid into a mature male gamete competent for fertilization.
Identifier: GO:0007289
Synonyms: spermatid nuclear differentiation
Parent terms: is a nucleus organization; part of spermatid development
Child terms with annotated genes: spermatid nucleus elongation (1); sperm DNA condensation (13)
Aspect: biological process
Evidence codes: IBA biological aspect of ancestor

Genes annotated directly (2):
- AGFG1 (ArfGAP with FG repeats 1): involved in, IBA
- AGFG2 (ArfGAP with FG repeats 2): involved in, IBA

Further genes annotated to more specific terms (13):
- SYCP3 (synaptonemal complex protein 3)
- KAT5 (lysine acetyltransferase 5)
- TNP1 (transition protein 1)
- TNP2 (transition protein 2)
- PIWIL1 (piwi like RNA-mediated gene silencing 1)
- PRM1 (protamine 1)
- BRDT (bromodomain testis associated)
- CCER1 (coiled-coil glutamate rich protein 1)
- H2BC1 (H2B clustered histone 1)
- TSSK6 (testis specific serine kinase 6)
- CHD5 (chromodomain helicase DNA binding protein 5)
- PSME4 (proteasome activator subunit 4)
- RNF8 (ring finger protein 8)
